absent trachea
Mus musculus, Mouse Genome Informatics, Mammalian Phenotype annotations of single-gene genotypes

absence of the tube descending from the larynx and branching into the right and left main bronchi

Identifier: MP:0010885
Parent terms: is a abnormal trachea morphology

Genes whose perturbation gives this phenotype (2):
- Atmin (ATM interactor): Atmin<tm1.1Jhh>/Atmin<tm1.1Jhh> PMID:20975950
- Cplane2 (ciliogenesis and planar polarity effector 2): Cplane2<b2b2827Clo>/Cplane2<b2b2827Clo>
